Organism: Homo sapiens
Source: Enrichr library BioPlex 2017
Set type: proteins that physically interact with the named protein or belong to its complex
Resource: http://bioplex.hms.harvard.edu/

Genes (11):
- EXOC1 (exocyst complex component 1)
- KIF2B (kinesin family member 2B)
- NHSL2 (NHS like 2)
- PDCD10 (programmed cell death 10)
- PLP1 (proteolipid protein 1)
- PPP2CB (protein phosphatase 2 catalytic subunit beta)
- PSMC5 (proteasome 26S subunit, ATPase 5)
- STX11 (syntaxin 11)
- TNFRSF1A (TNF receptor superfamily member 1A)
- TRAF3IP3 (TRAF3 interacting protein 3)
- TRIML2 (tripartite motif family like 2)

Gene list: SIKE1
